# mastication

Organism: Macaca mulatta
Source: Gene Ontology annotations
Aspect: biological process
Evidence codes: IEA electronic annotation

The process of biting and mashing food with the teeth prior to swallowing.

Genes annotated directly (2):
- TIFAB (TIFA inhibitor): involved in, IEA
- NEUROG1 (neurogenin 1): involved in, IEA

Identifier: GO:0071626
Synonyms: chewing
Parent terms: is a digestive system process
